Organism: Caenorhabditis elegans
Source: WormEnrichr library GO Biological Process GeneRIF
Set type: genes linked to the term through PubMed papers that mention both

Genes (13):
- egl-19 (Voltage-dependent L-type calcium channel subunit alpha)
- slo-2 (RCK N-terminal domain-containing protein)
- aipr-1 (AIP/AIPL N-terminal FKBP-type PPIase domain-containing protein)
- sar-1 (Small COPII coat GTPase SAR1)
- mcu-1 (Calcium uniporter protein, mitochondrial)
- clh-1 (CBS domain-containing protein)
- apx-1 (Anterior pharynx in excess protein 1;Delta-like protein;EGF-like domain-containing protein)
- svh-2 (Tyrosine-protein kinase receptor svh-2)
- unc-2 (Voltage-dependent calcium channel type A subunit alpha-1)
- slo-1 (BK channel;Calcium-activated potassium channel slo-1)
- cebp-1 (CCAAT/enhancer-binding protein homolog 1)
- ets-4 (Transcription factor ets-4)
- calu-1 (EF-hand domain-containing protein;Reticulocalbin-3)

Gene list: ion transport (GO:0006811)
